GO term: myosin II complex
Species: Rattus norvegicus
Database: Gene Ontology annotations
Description: A myosin complex containing two class II myosin heavy chains, two myosin essential light chains and two myosin regulatory light chains. Also known as classical myosin or conventional myosin, the myosin II class includes the major muscle myosin of vertebrate and invertebrate muscle, and is characterized by alpha-helical coiled coil tails that self assemble to form a variety of filament structures.
Identifier: GO:0016460
Parent terms: is a myosin complex
Child terms with annotated genes: muscle myosin complex (8)
Aspect: cellular component
Evidence codes: IBA biological aspect of ancestor; IEA electronic annotation; ISO sequence orthology

Genes annotated directly (2):
- Limch1 (LIM and calponin homology domains 1): part of, ISO
- Myh14 (myosin heavy chain 14): part of, IEA; ISO

Genes annotated directly: part of, IBA (15):
Myh15 Myh3 Myh4 Myh6 Myh7 Myh7b Myl1 Myl12a Myl1_v1 Myl3 Myl4 Myl6bl1 Myl6l2 Myo18a Myo18b

Genes annotated directly: part of, IBA; ISO (4):
- Myl9 (myosin light chain 9)
- Myh9 (myosin, heavy chain 9)
- Myh10 (myosin heavy chain 10)
- Myl12b (myosin light chain 12B)

Further genes annotated to more specific terms (3):
Myh13, Myh11, Myh1
